# SP4 (Sp4 transcription factor)

Organism: Homo sapiens
Source: ChEA3, GTEx co-expression library
Content: the 300 genes whose expression follows the factor's most closely across GTEx samples

Co-expressed genes (300):
ZNF253, TTC33, ZNF197, GPATCH8, ZNF420, CNOT4, RNF146, EPC2, ZNF549, PYGO1, ZNF510, RFXAP, NRF1, TTC21B, RIF1, EPC1, USP24, ZNF227, KLHL28, ZNF620, VN1R1, RPAP2, ZNF566, TIGD7, RCHY1,
KPNA5, CNOT7, CECR2, CDH15, PVRIG, RSBN1, ASNSD1, ZNF614, LINC01003, FAM133B, RPRD2, SNRNP48, PTPN4, ORC4, TUBGCP4, PAPOLG, MEMO1, FBXO11, TAF3, CLASP1, TTF1, ZYG11B, ZNF776, PLCL2, SNHG21,
SRRD, ZNF772, TUT4, ZNF181, MCPH1, BICRAL, ARMC8, ZFP37, PRDM10, ZNF568, POLR3F, ZNF594, CUL5, ZKSCAN8P1, PPM1B, GTF2A1, SMG1, ICE1, SPTB, ZNF484, ANKRD26, ZFPM2, ZNF527, TARS3, TUBA8,
CASTOR3P, ZNF175, USF3, TERF2, ZNF585A, USP45, GIN1, GPALPP1, RMP64, ZNF17, CASP8AP2, ZNF407-AS1, KANSL2, ZNF507, TSNAX, PPM1A, KCNJ12, MNAT1, CCDC32, GCFC2, ASB8, TRDMT1, ZNF674, DDX59, PHF20,
PPP3CB, ACVR2B, CEP68, ZIK1, PRKCQ, NEU3, ZNF593, TRIM23, ZNF530, PHTF2, FOXJ3, ZRANB1, UBR3, ANKRD39, LINC01719, TNKS, ING3, ATF1, ANK1, ZBTB41, STAG2, ZNF461, NR2C2, SLC25A46, MAPK12,
RAPGEF6, CEP120, MRLN, PIK3C3, SLU7, C8orf44, CRBN, KBTBD4, ZNF235, KPNA1, ZBTB11, ZNF41, RYR1, HERC1, KCNJ11, KIAA1143, OSGEPL1, HEXIM2, ZNF14, THAP5, ACVR2B-AS1, ILF3-DT, NR1D2, JPH1, TRIM32,
TTC32, CHD7, CEP295, BICD1, DPP8, ZNF567-DT, SCN1B, ZNF879, C22orf39, KLHL8, ERCC6L2-AS1, ZBTB6, OTUD6B, DPF3, TOGARAM1, ASB16, ZBTB44, RCOR3, SMG1P5, MTERF4, OBI1, UBE3A, KLHL41, ASH1L, ZNF148,
EZH1, CCDC28B, ZC3H6, TOB1-AS1, CAPN7, UPF3B, LBX1, LINGO4, USP13, ZSCAN21, CNNM3-DT, ZFP30, DNAJC24, UPF2, RBL1, CCDC43, ZNF445, NECTIN2, CDC5L, ZSCAN30, ZNF383, RBBP5, NXPE3, FHL3, PAXIP1,
SIX4, ORC3, IKZF5, EMSY, TSTD2, YAF2, GUCA1B, ZNF671, UBE4A, DYRK1A, PHIP, MAB21L1, EGLN1, TRIM52-AS1, CHRNA10, ANKRD13C, DHPS, ZNF493, CIPC, GTPBP10, PDCD2L, CLCN4, RICTOR, SPAST, KLHDC1,
ZDHHC17, TDRKH-AS1, DET1, EPM2AIP1, WDCP, GEMIN2, ZNF441, MYNN, SLC35E2A, NRG2, STAC3, PHF20L1, TMCC1, POLB, NKAPD1, BRF2, TNRC6C, ZNF25, KBTBD3, ZNF644, TOLLIP-DT, ATRX, RAF1, OIP5-AS1, PDE6C,
ZNF7, MKLN1-AS, ZNF460-AS1, ZNF182, BEST3, BIN1, LINC01562, ART1, SNRNP27, LRRC2, TCEANC, ABRAXAS1, CNBP, ZBTB18, ANKRD23, LIN52, DDX6, BCAP31, UCP3, DENND5B, TAS2R14, UNKL, RAB12, CACNG6, ZXDA,
NDUFAF6, CDKN1B, LIPT1, ZNF532, MYOZ1, THAP6, NAA30, RNF123, UQCC6, TTN, TMEM38B, BTBD1, ZKSCAN5, RRAGD, CACNG1, PFKM, NT5C3A, TERF1, SMYD4, GNRHR2, OSBPL11, CAND2, MEF2D, PPP6C, TXLNB
